Set: regulation of Rho protein signal transduction (GO:0035023)
Species: Danio rerio
Database: FishEnrichr library GO Biological Process GeneRIF
Set type: genes linked to the term through PubMed papers that mention both

Genes (16):
flna robo4 lbx2 rhoua dll4 kctd13 cdh1 lpp gna13a rhoab ldb2a ankrd6b scrib gna12a vim 192346
